Organism: Homo sapiens
Source: Harmonizome dataset PFOCR Pathway Figure Associations 2024
Set type: pathway
Association: protein-pathway associations extracted from figures in published literature
Measurement: association by literature curation

Genes (9):
- ASPM (assembly factor for spindle microtubules)
- KIF11 (kinesin family member 11)
- GLI2 (GLI family zinc finger 2)
- KIF20A (kinesin family member 20A)
- CTNNB1 (catenin beta 1)
- KIF23 (kinesin family member 23)
- PAK6 (p21 (RAC1) activated kinase 6)
- LIN9 (lin-9 DREAM MuvB core complex component)
- FOXM1 (forkhead box M1)

Gene set: PMC10910842__F3
Roles of the kinesin-5, 6 family members in HCC (Pathway Figure Optical Character Recognition, )
Study: PMC10910842
Link: https://pfocr.wikipathways.org/figures/PMC10910842__F3.html
